THP1 (part 1 of 2)
Homo sapiens, Harmonizome dataset CCLE Cell Line Gene CNV Profiles

Set type: cell line
Association: gene-cell line associations by copy number variation of gene across cell lines
Measurement: copy number variation by microarray

High copy number (1496):
DMRTB1 RIMKLA YBX1 LOC100129924 PPIH SLC25A3P1 SVBP ERMAP EDN2 ZMYND12 NDC1 PPCS SZT2 GUCA2A GUCA2B CDC20 MED8 KDM4A-AS1 TIE1 MPL DIO1 FOXJ3 ZNF691 CCDC30 EBNA1BP2
IFT25 C1orf50 P3H1 CFAP144 HYI PTPRF KDM4A ST3GAL3 HIVEP3 SLC2A1-DT SLC2A1 ELOVL1 CLDN19 YIPF1 TMEM59 CYB5R5 MRPL37 MIR4781 LDLRAD1 TCEANC2 CDCP2 MIR30C1 MIR30E CITED4 KCNQ4
GLIS1 SSBP3 ZFP69B NFYC-AS1 ZNF684 RIMS3 SMAP2 EXO5 NFYC ZFP69 PPT1 RXRA NKX2-2 PAX1 SLFNL1 CTPS1 SLFNL1-AS1 SCMH1 CAP1 GREM2 TPD52L1 TMCO2 ZMPSTE24 COL9A2 MFSD2A
NOTCH1 NCOA7 PPIEL SNORA55 PABPC4 TRIT1 ESRRG MYCL MAP3K21 RPS7P5 BMP8A ZBTB18 ADSS2 DESI2 RLF MIR3123 FH OR2T5 HLA-DQB1 MIR1537 MAP10 DISC2 NTPCR MIR4742 SIPA1L2
CNIH3 LBR ERO1B NID1 GPR137B LGALS8-AS1 GNG4 PGBD5 MIR4427 KCNK1 EGLN1 EXOC8 SPRTN OR2T6 ZP4 LOC100130331 LINC01139 MAP1LC3C RPL23AP7 SPMIP3 TAF5L URB2 ABCB10 CHRM3 PRIMPOL
LYST ZNF692 ZNF672 MIR3124 H3-3A PGBD2 SH3BP5L HEYL NT5C1A SDE2 LEFTY2 LINC01347 EXO1 ACBD3 MIXL1 STUM PARP1 TMEM63A SRP9 CHML OPN3 MIR664A SNORA36B ZNF669 LINC02897
MIR215 MIR194-1 IARS2 LEFTY1 PYCR2 RAB3GAP2 AURKAP1 TTC13 MIR1182 FAM89A ARV1 FSAF1 GNPAT LOC149373 ZNF670 LOC339529 CAPN9 AGT OR2G6 FBXO28 TP53BP2 WDR26 CNIH4 MIR320B2 COG2
ZNF496 VN1R5 OR2C3 GCSAML-AS1 OR2W5 NLRP3 OR2G3 DRC8 BPNT1 SLC30A10 EPRS1 RNU5F-1 OR2B11 GCSAML OR2G2 MIR3916 DEGS1 TSNAX NVL B3GALNT2 GGPS1 TBCE HEATR1 OR2T1 OR13G1
OR14A16 OR11L1 OR2W3 OR1C1 TRIM58 OR6F1 SLC35F3 SNRPD2P2 ACTN2 CCDC185 TLR5 SUSD4 LYPD8 ACTA1 NUP133 RNF187 SPHAR RAB4A H2BC26 H2AC25 MIR4666A JMJD4 ZNF847P LOC100130093 WNT9A
SNAP47 MIR5008 GJC2 PRSS38 IBA57 GUK1 ZNF678 HLX C1orf35 MIR3620 MRPL55 WNT3A ARF1 LINC02817 MTARC1 OR2T3 CAPN8 PLD5 OR2L8 OR2T8 LIN9 HNRNPU COX20 OR2T27 MIR4671
CATSPERE WDR64 KMO GALNT2 TRIM67 C1orf115 MARK1 C1orf198 LYPLAL1 GPATCH2 TGFB2-AS1 LYPLAL1-AS1 TGFB2 MIR4753 PSEN2 MTARC2 ZNF124 RRP15 LINC00582 DISP1 PCNX2 EDARADD LGALS8 MTR LINC01341
LIN28B-AS1 KIF26B OR14I1 COQ8A DUSP10 CDC42BPA HHIPL2 TAF1A DUSP5P1 TRIM17 H3-4 RHOU TRIM11 ITPKB HACE1 BROX FAM177B MIA3 AIDA CAPN2 ZNF695 ZNF670-ZNF695 MIR4677 HPCAL4 LINC00210
CCSAP LOC255654 SCCPDH OR2L13 NRG1 ARID4B POPDC1-AS1 POPDC3 COA6 POPDC1 TARBP1 LINC01354 AHCTF1 AMD1 ENAH TFB2M METTL24 DNAH14 SCML4 SNX3 DDO CD164 CCDC162P ARMC2 PREP
SESN1 CEP57L1 RGS7 GPR6 CNST LINC00222 LIN28B CPA6 SDCCAG8 GTF3C6 RPF2 GSTM2P1 CDC40 LINC01432 WASF1 CDK19 SLC22A16 MTRES1 NR2E1 SMPD2 MICAL1 PPIL6 ZBTB24 PPIE OXCT2
BMP8B MIR4643 FOXO3 CRYBG1 LINC01132 IRF2BP2 LINC00184 AFG1L TSG1 EPHA7 SLC16A10 LOC100132352 RFPL4B SOBP TSTD3P AKT3 OBSCN ATG5 PRDM1 PDSS2 SEC63 OSTM1 MCHR2-AS1 SLC60A2 COQ3
PNISR FIG4 USP45 FAXC QRSL1 RTN4IP1 LOC284788 FOXA2 LINC00261 ENTPD4 GPX7 MIR4464 R3HCC1 TNFRSF10A-DT TBX18 BACH2 OR2T2 PRDM13 SNHG5 SNORD50A SNORD50B CCNC SYNCRIP REV3L BEND3
LOC100422737 HSPA7 GPR63 NDUFAF4 FHL5 UFL1 SHISAL2A AK9 MCHR2 CFAP206 SNX14 BRD3OS BRD3 RNU6ATAC SORBS3 EGR3 BIN3-IT1 C8orf58 PDLIM2 CCAR2 BIN3 DMRTA2 TNFRSF10A TNFRSF10B TRAF3IP2-AS1
TRAF3IP2 GSTM4 FCGR2C RNF11 C1orf185 EPS15 OSBPL9 ORC1 PRPF38A CC2D1B AKIRIN2 ORC3 GJA10 FAM229B CCN6 TUBE1 LAMA4 LOXL2 LOC100507156 CHMP7 COA7 ZYG11B LYRM2 MDN1 PEBP4
SFTPC REEP4 LGI3 RHOBTB2 BMP1 CYP4A11 SPACA1 FCGR3B CYP4X1 TRABD2B MMS22L KLHL32 POU3F2 FBXL4 LINC01590 TTC39B C6orf163 SMIM8 NT5E LOC389705 KBTBD11 ZYG11A CER1 WDR5 LRRC42
RIPPLY2 CEP162 CDKN2C MRAP2 TNFRSF10D LINC00583 RARS2 SLC35A1 ZFYVE9 LOC286059 LOC254896 TNFRSF10C MIR761 MARCKS MROCKI MIR2113 HDAC2 NRDC TTC39A MANEA TUT4 NFIB MAP3K7 CASP8AP2 MIR596
HS3ST5 DOK2 SIM1 GFRA2 LOC286114 PHYHIP PIWIL2 MIR320A POLR3D SRSF12 PNRC1 PM20D2 GABRR1 NUDT18 HR UBE2J1 RRAGD LURAP1L PRSS35 CYP4Z2P CYP4B1 CYP4A22 CYP4Z1 PGM5P2 RWDD1
FYN TXNDC12 BTF3L4 KTI12 CALHM5 RAB3B CALHM4 SNAPC3 HTR1E CGA ZNF292 SLC39A14 GJB7 ECHDC2 AMPD2 PODN FREM1 CLN8 FOXE3 FOXD2-AS1 FOXD2 CMPK1 CALHM6 TRAPPC3L CYB5R4
FAM162B KPNA5 ZUP1 RSPH4A SLC1A7 ZNG1F FOXD4L6 TSPYL1 XPO7 DSE ANKRD6 TAL1 PDZK1IP1 LINC00853 STIL LOC440896 TENT5A GABRR2 RNGTT HTR1B MPDZ FAAHP1 RWDD2A PGM3 TEX38
EFCAB14-AS1 EFCAB14 HCG23 SNAP91 FHIP2B BTNL2 HLA-DRA ELAVL4 LOC285847 CLPSL2 ARMC12 MIR5690 TSPYL4 LHFPL5 NPM2 ETV7 FGF17 SCP2 ZDHHC21 DOP1A UBE3D MAGOH CZIB CPT2 ATPAF1
ME1 SLC5A9 SKINT1L COL10A1 TPI1P3 NT5DC1 INTS10 LPL ASF1A MIR4669 MCM9 ANKRD20A4P EPHX1 ATP6V1B2 OPRM1 MIR548B TMEM242 LZTS1 LINC01235 MRGPRX1 DMTN VGLL2 RFX6 KNCN MKNK1-AS1
DMBX1 GPRC6A MKNK1 MOB3C LOC220729 LZTS1-AS1 NSUN4 FAAH SRPK1 IRAK1BP1 TMEM69 SLC26A8 BRPF3 HMGN3-AS1 PXT1 HPDL MUTYH TOE1 KCTD20 PNPLA1 MAPK13 MAPK14 MMACHC PRDX1 CCDC163
NASP RPS15AP10 CCDC17 BEND5 GPBP1L1 L3MBTL3 LOC100507564 IBTK IPCEF1 LEMD2 MLN DEFA5 SPATA17 TMEM200A SMYD3 LINC01016 LINC02880 ADRA1A IP6K3 SCAF8 CNR1 TAAR3P LOC285762 TAAR1 TAAR2
FZD3 FANCE RPL10A TMEM244 BNIP3L PNMA2 BAK1 LINC00336 GGNBP1 DPYSL2 PPP2R2A KCTD9 ESCO2 ZBTB9 PHF1 CUTA MIR5004 PBK ELOVL4 DOCK5 SYNGAP1 FUT9 TTK NAT2 PAEP
MIR4288 LINC00602 LINC00473 FBXO16 PPP1R26 PPP1R26-AS1 OBP2A LCN1 CLDN20 TFB1M PIERCE1 RPS6KA2-IT1 MIR1913 NUS1 NAT1 LRP8 TBXT SH3BGRL2 MRPS2 LOC100294145 ROS1 AQP7P3 TSBP1 SAMD3 CDCA2
COL12A1 UQCRH TSPAN1 LURAP1 POMGNT1 LRRC41 RAD54L LOC100128993 LINC01144 FCN2 FCN1 MIR3689D2 MIR3689D1 MIR3689C MIR3689B MIR3689A MIR3689F MIR3689E TESK2 BNIP5 HLA-DPB2 PHIP HLA-DOA HLA-DPA1 C6orf118
HMGN3 GNRH1 HLA-DPB1 UROD HECTD3 INTS9 STK38 ZSWIM5 EXTL3 PDE10A AKR1A1 TPBG VAV2 CNKSR3 KLHL27 EBF2 GTF2H5 C6orf58 MIR4287 UQCC2 KIFC1 DLGAP2 FRK SLC18A1 LOC401557
TMEM250 KCNT1 LCN9 SOHLH1 RBM34 GLT6D1 LCA5 NACC2 SCARA5 LINC01502 PNOC LOC100287632 OLFM1 TAAR5 TULP1 DEF6 PPP3CC TCP11 PRR18 SFT2D1 TEAD3 MPC1 LOC100289495 HDDC2 MIR3939
RNASET2 GRIK2 NUGGC ELP3 CHRNA2 AFDN-DT PPARD BRD2 HLA-DMA HLA-DMB ZNF395 FAF1 SERAC1 CEP43 FAM184A GJA1 ARHGAP18 TMEM53 MIR5584 DCBLD1 GOPC SNAPC4 HMBOX1 CAMSAP1 CCR6
ENTR1 PMPCA AGER AGPAT1 PBX2 RNF5 GPSM3 NOTCH4 MIR602 FCGR2B SRSF3 MIR3925 SOD2 EIF2B3 DNLZ CARD9 TAF11 KIAA0408 MTCL3 SNRPC DACT2 EGFL8 NOX3 WTAP GPR31
THEMIS PPT2-EGFL8 PPT2 LOC100507547 PRRT1 FKBPL DYNLT1 WDR46 DAXX PFDN6 B3GALT4 RGL2 RPS18 ZBTB22 TAPBP ZNF76 SCARA3 LINC01621 UBAC1 EHMT1 CCZ1B MIR3692 NKX3-1 AKAP7 ALDH1B1
IGFBPL1 SMLR1 BRD7P3 TAGAP RSPH3 MRPL18 TCP1 SNORA29 SNORA20 SNORA33 SNORD101 SNORD100 RPS12 SLC18B1 ACAT2 LOC100129518 VNN2 VNN3P STX7 TAAR6 TAAR8 VNN1 TAAR9 LINC01558 TULP4
SCUBE3 ANKRD18A FAM201A HLA-DQB2 SYNJ2-IT1 HLA-DQA2 SH2D4A KIF2C CSGALNACT1 SNORD46 SNORD55 BEST4 SNORD38B SNORD38A RPS8 DYNLT4 BTBD19 PLK3 C9orf163 OR2T35 PTCH2 PSMB8 TAP2 PSMB8-AS1 DUSP4
PSMB9 TAP1 MIR3148 SARAF EPB41L2 ASAH1 SNX9 CCDC25 MIR1275 MAN1A1 ITPR3 NKX2-6 RNF220 SEC16A INPP5E ARG1 CDKN1A SPDEF GRM4 ILRUN COL5A1 LHX3 HSF2 SERINC1 COL11A2
RXRB LAMA2 MIR219A1 HSD17B8 HCG25 VPS52 SLC39A7 RING1 TRIM35 STMN4 MIR4466 RSPO3 DCTN6 SLC35F1 MIR3622A MIR3622B HEY2 CENPW RNF146 ECHDC1 CLVS2 ZMYND19 LOC100506804 COX7A2 OSTCP1
CDC50A LOC643623 ARRDC1-AS1 ARRDC1 ENTPD8 NSMF NOXA1 LINC02901 TOMM5 FAM95C SMOC2 PTK2B NEFL PURG LINC01013 FNDC1 MAS1 PNLDC1 SLC22A2 LPAL2 AIRN NEFM IGF2R LOC729603 SLC22A1
SLC22A3 MIR3918 STC1 SYNJ2 MYCT1 VIP LINC02907 CCN2 SMIM18 ARMH1 ANKS1A GTF2E2 ARHGEF10 TCP10L2 MBOAT4 CTAGE9 MED23 OR2A4 ENPP3 HLA-DOB LEPROTL1 KIF13B BCKDHB TIAM2 TBC1D32
FABP7 SMPDL3A KLF17 PLG MYO6 PACSIN1 TRDN TEX15 RPS10 LINC02209 TNXA CYP21A1P THBS2 CYP21A2 C4B DXO WHR1 C4B_2 C4A SKIC2 MIR1236 NELFE DKFZp451B082 PACRG-AS1 CAHM
RAB44 SMIM29 HMGA1 SENP6 BLTP3A ZBTB2 CEP85L NRARP GSR UBXN8 DMAP1 ERI3 ARID1B PPP2CB EDF1 MAMDC4 PHPT1 IYD PTPRK CLU LOC642929 TCF21 LINC01312 EXOSC3 FRMPD1
PCM1 ADAM7 ADAMDEC1 SHB LINC00326 LRRC26 MIR3621 DCPH1 RGS17 FBXO5 MTRF1L DPH7 LTA TTLL2 MRPL41 UNC93A ENPP1 TBP DCAF10 PDCD2 PSMB1 MYOM2 SNORD48 HSPA1B NEU1
SNORD52 SNHG32 CFB EHMT2 HSPA1A SLC44A4 ZBTB12 C2 HSPA1L LSM2 MIR548I3 TBPL1 SLC25A51 TCP10L3 NUDT3 RPS10-NUDT3 SYTL3 OLIG3 EZR NHSL1-AS1 LOC100507462 ABRACL REPS1 CCDC28A PLN
WRN PPIL1 C6orf89 HECA PI16 MAST2 LCN8 AKAP12 ANAPC2 RNF208 TMEM203 NDOR1 CIMIP2A RNF224 SLC34A3 CYSRT1 TUBB4B TPRN SSNA1 C8G LCN12 FBXW5 CPNE5 ZBTB5 MIR4479
RBPMS-AS1 TRAF2 SLC2A12 TRMT11 AJM1 MIR4292 RHD PPP1R14C QKI LINC00242 C6orf120 DYNLT2 PHF10 LINC00574 ERMARD WDR27 FILIP1 AGBL4 TRMT10B KCNQ5-AS1 RNF217-AS1 LOC154449 MIR4644 DLL1 MIR3145
HEBP2 NHSL1 FOXD4L5 AIF1 NCR3 TNF LST1 LTB PSD3 CITED2 LOC645434 RMND1 FKBP5 LOC100287015 SNORD84 NFKBIL1 ATP6V1G2 SYNE1 PKIB FGL1 ATF6B MTCH1 VARS1 CCDC24 B4GALT2
DPH2 ATP6V0B IPO13 MIR3662 ARTN MAP3K4 EPM2A FBXO30 LOC100507557 SLC7A2 SHPRH IMPG1 AGPAT4-IT1 SLC6A9 LOC100132735 ECT2L RIMS1 LCNL1 CLIC3 PTGDS PAXX DPP7 MAN1B1 LCN15 CLPS
DIPK1B SNHG7 LOC100128593 LCN6 SNORA17A SNORA17B LCN10 STPG3-AS1 STPG3 NELFB GLIDR AGPAT4 ASCC3 RAET1E-AS1 RAET1K RAET1E RAET1G RAET1L ULBP2 ULBP1 SLC35D3 ULBP3 NHEG1 IL20RA HMGA1P7
TOR4A TBC1D22B MIR124-1 MIR124-1HG CCDC167 CMTR1 PBOV1 ARFGEF3 TMEM181 MIR598 FAM120B ALDH8A1 VWA7 SAPCD1 PNPLA7 RNF217 BAG6 FGD2 SNORA38 PRRC2A MIR597 GRIN1 IL22RA2 ZC3H12D SUMO4
PPIL4 KATNA1 DEFA4 IFNGR1 LINC01010 DEFA6 TXLNB RABL6 MOXD1 CCDC183 CCDC183-AS1 TMEM141 CCDC170 APOM RAB32 CSMD1 AGPAT2 EGFL7 MIR126 MIR4674 SLC35G5 CCL3L1 CCL3L3 GATA4 CCL4L1
CCL4L2 ELAVL2 PACRG LINC00589 ENTPD2 MAN1B1-DT LINC02908 FUT7 UAP1L1 NPDC1 ABCA2 SAPCD2 MIR1322 WDR77 C1orf162 KHDC1L LRP11 ANGPT2 FGF20 PIM1 RNF8 LINC01160 BLK MIR4462 DDX20
INKA2-AS1 INKA2 C1orf146 BTBD8 EPHX4 MTMR7 MIR4660 MIR4282 CEPT1 DRAM2 VPS37A RBPMS EEF1A1 MICU3 SLC17A5 CLIC1 MPIG6B DDAH2 MSH5-SAPCD1 MSH5 CD109 KHDC3L OOEP DDX43 FOXD4L3
TAFA3 RHOC MOV10 PPM1J NUP43 CAPZA1 ERI1 ST7L MCPH1 RPAP2 GLMN MTUS1 MTMR9 CTSB SLC71A1 PPP1R3B SLC35A3 SASS6 NEIL2 CLDN23 AGL MIR4646 LY6G5C LY6G5B CSNK2B
GPANK1 C6orf47 LRRC39 PDE7B XKR5 DEFB134 SGK1 PRAG1 LOC157273 ADAT2 LRIG2 AKR7A2P1 FDFT1 TDH MTHFD1L FBXO10 DEFB135 DISC1 LY6G6C LY6G6E LY6G6D LY6G6F ABHD16A DNAJC15 TNKS
OVGP1 TAB2 CLPSL1 DKFZP434A062 GPSM1 PDGFRL PINX1 MIR3668 ATP5PB RAP1A MIR4659A MIR4659B HINT3 MDGA1 DEFB1 OR4F21 PERP DEFB136 LOC100128176 GS1-24F4.2 BCLAF1 MTFR2 LINC00208 AQP7 CHI3L2
TMEM217 DENND2D LOC100130476 TNFAIP3 LRIF1 CD53 CNOT7 ZDHHC2 POLR1E CGAS KHDC1 DPPA5 MIR4256 MFHAS1 WNT2B PCMT1 ENPP4 PLA2G7 SLC25A27 TDRD6 GLO1 GINM1 PEX3 FUCA2 SNORD21
TRMT13 DBT LOC153910 PRSS55 HIVEP2 UST CIMAP3 PGBP LOC643441 C1orf210 FAM167A-AS1 FAM167A SLC16A1 LOC285740 MIR4673 MIR586 KATNBL1P6 MIR4642 TSNAX-DISC1 FAM74A3 SPATA31A3 C8orf74 ZNG1E ADGB BTBD9
EYA4 QSOX2 AGPAT5 FRMD1 VTA1 MAP7 HGC6.3 SNORA14B MTO1 ANKRD66 RBM15 LOC440600 RUNX2 ENPP5 NUDT4B LOC100131564 CYP39A1 DR1 GFI1 EVI5 RP1L1

Low copy number (2080):
EPN2-AS1 EMD EPN2 TKTL1 CD9 DIP2C SORCS3 LINC01553 EGR2 ADO MRLN CDK1 TMEM26 NRBF2 SMARCD1 ASIC1 LOC283332 AQP2 MIR1293 LIMA1 AQP6 AQP5 FMNL3 CERS5 COX14
GPD1 RACGAP1 FAM186A BCDIN3D-AS1 BCDIN3D KCNH3 MCRS1 FAM186B PRPF40B TUBA1C FKBP11 RHEBL1 RND1 TMBIM6 TUBA1A PRKAG1 PRPH SPATS2 LOC100335030 KMT2D LMBR1L WNT10B TUBA1B DHH DNAJC22
DDX23 CACNB3 DDN ARF3 NCKAP5L TROAP C1QL4 MIR4701 ADCY6 SPMIP11 CCNT1 SNORA2B RTKN2 LARP4 FAM133CP CISD1 GRIN2B DLG5-AS1 RPS24 POLR3A COMTD1 VDAC2 SAMD8 CDS2 DNAJC9-AS1
MRPS16 DNAJC9 PLA2G12B OIT3 P4HA1 ECD NUDT13 FAM149B1 FAM90A2P MYOZ1 DUSP13B ZSWIM8-AS1 NDST2 KCNIP2-AS1 KCNIP2 HPS6 NDUFB8 SEC31B HIF1AN MIR3158-1 MIR3158-2 OGA FGF8 WNT8B NPM3
POLL FBXW4 DPCD SLF2 SNORA12 CHUK KAZALD1 TWNK MRPL43 SFXN3 MIR608 PDZD7 LZTS2 SEMA4G LBX1-AS1 LBX1 BLOC1S2 CWF19L1 TLX1NB TLX1 OLMALINC SCD ERLIN1 CUTC MIR4482
ENTPD7 GSTO1 MIR609 NKX2-3 MIR936 COL17A1 SFR1 COX15 SLK SLC25A28 CFAP43 CFAP58 R3HCC1L MIR1287 MIR4685 HPS1 CNNM1 GOT1 CPN1 DRC2 GTF2H4 SFTA2 VARS2 MIR4640 DDR1
FLOT1 IER3 TUBB ATAT1 C6orf136 DHX16 NRM PPP1R18 MDC1 IFNA5 KLHL9 IFNA6 IFNA2 IFNA13 MUC21 ICE1 MIR3941 PLEKHA1 ARMS2 NSMCE4A ATE1 FLNA DUSP21 PPP1R2C ZWINT
MIR3924 CACNA1C-IT3 CABCOCO1 CACNA1C-AS4 WNT1 SNORA2C KANSL2 SNORA2A MIR1291 TFAM FAIM2 LINC00856 MBL2 DKK1 ZNF503-AS1 HERC4 SIRT1 DNAJC12 ATOH7 MUC22 ENDOU PHYHIPL FAM204A SPMIP5 PNLIP
PRLHR PNLIPRP1 PNLIPRP2 PNLIPRP3 CCDC172 VAX1 MIR3663 EMX2 EMX2OS PDZD8 MIR4676 CFAP70 AGAP5 SYNPO2L POFUT4 CHCHD1 ZSWIM8 IFNA8 MSS51 USP54 C10orf88 IKZF5 PSTK FAM24A FAM24B
LOC399815 DMBT1L1 IFNA1 C6orf15 CDSN A1CF ASAH2B OGDHL C10orf53 IFNE NANOS1 SNORA19 TIAL1 BAG3 INPP5F MIR4682 MCMBP EIF3A DUSP29 PLAU C10orf55 CAMK2G MIR31 PARGP1 LALBA
OR8S1 FUNDC1 MAOB MAOA PARG ANP32D LYLDT1 ZNF641 ASB8 PFKM CCDC184 OR10AD1 SENP1 H1-7 COL2A1 TMEM106C LOC441666 CYP2C8 PLCE1-AS1 PIPSL FRA10AC1 SLC35G1 CYP26A1 CYP26C1 MARK2P9
BTRC MARCHF5 TBC1D12 TNKS2 NUDT9P1 PPP1R3C CEP55 FGFBP3 PKD2L1 HHEX NOC3L PCGF5 BTAF1 CPEB3 STN1 DNMBP-AS1 PLAC9 RPP30 TMEM254 REEP3 ANKRD1 PYROXD2 HECTD2 JMJD1C-AS1 FAM170B
